Organism: Homo sapiens
Source: Enrichr library Rummagene signatures
Set type: gene sets mined from supplementary tables of open-access papers
Resource: https://rummagene.com/

Labelled up (90):
WNK1, TRIO, TYRO3, U2SURP, RIPK2, LRRC37A2, PRKAB2, ZMYND8, HOXC6, SMG1, LYN, ZNF148, FUS, TMCC1, DCAF7, MORF4L2, CPEB4, TRIM3, CBX4, DDIT4, ADAM17, DYNC1H1, LRCH3, SEL1L, RASAL2,
ZNF395, UBE2O, PDP1, TGFBRAP1, NSD1, CSNK1G2, NUB1, BIRC6, AP2B1, DENND11, ITPR1, TPX2, FOLH1B, LARP1, BRD8, GSK3B, LRRC37B, ADD1, KDM5A, PDLIM5, TMEM70, UBFD1, DUSP8, ZNF281, HMBOX1,
PLXNA1, KLHL28, CAMSAP1, LONRF2, LRRC37A, NTM, VEGFA, NCK2, LIMD1, TIPRL, EPB41, PAICS, ARHGAP1, RAB6B, GNL3L, SLC7A5, CDKN2D, ZBTB7A, NFATC1, MTF2, LRRC37A3, INTS8, PABPC1, IBTK, EP400,
ATXN2, RECK, UBE2D3, HSPA1A, FOLH1, ESR2, GPR158, PABPC3, WDFY1, MAP3K8, FN1, BTNL9, CELF1, E2F3, GAPDH

Gene list: PMC10313934-mmc3.xlsx-CHANDRAN METASTASIS UP-Symbol
Study: PMC10313934
